microRNA set: CARM1
Species: Homo sapiens
Database: miEAA, miRTarBase mature

microRNAs (57):
hsa-let-7e-5p, hsa-miR-1207-5p, hsa-miR-1245b-5p, hsa-miR-1249-5p, hsa-miR-128-1-5p, hsa-miR-128-2-5p, hsa-miR-1296-3p, hsa-miR-149-3p, hsa-miR-15a-5p, hsa-miR-15b-5p, hsa-miR-16-5p, hsa-miR-181a-5p, hsa-miR-181b-5p, hsa-miR-181c-5p, hsa-miR-181d-5p, hsa-miR-1827, hsa-miR-184, hsa-miR-1909-3p, hsa-miR-194-3p, hsa-miR-195-5p, hsa-miR-223-3p, hsa-miR-27a-3p, hsa-miR-27b-3p, hsa-miR-3131, hsa-miR-3142,
hsa-miR-3688-3p, hsa-miR-424-5p, hsa-miR-4283, hsa-miR-4297, hsa-miR-4436a, hsa-miR-451b, hsa-miR-4700-3p, hsa-miR-4728-5p, hsa-miR-4763-3p, hsa-miR-497-5p, hsa-miR-5000-3p, hsa-miR-5093, hsa-miR-542-5p, hsa-miR-5581-5p, hsa-miR-611, hsa-miR-6721-5p, hsa-miR-6722-3p, hsa-miR-6734-3p, hsa-miR-6742-5p, hsa-miR-6757-5p, hsa-miR-6777-5p, hsa-miR-6785-5p, hsa-miR-6797-5p, hsa-miR-6808-5p, hsa-miR-6838-5p,
hsa-miR-6877-5p, hsa-miR-6883-5p, hsa-miR-6889-5p, hsa-miR-6893-5p, hsa-miR-7112-5p, hsa-miR-92a-3p, hsa-miR-940
